Gene list: x-linked dominant inheritance
Species: Homo sapiens
Database: Harmonizome dataset HPO Gene-Disease Associations
Description: A mode of inheritance that is observed for dominant traits related to a gene encoded on the X chromosome. In the context of medical genetics, X-linked dominant disorders tend to manifest very severely in affected males. The severity of manifestation in females may depend on the degree of skewed X inactivation. (Human Phenotype Ontology, HP_0001423)
Link: http://compbio.charite.de/hpoweb/showterm?id=HP:0001423
Set type: phenotype
Association: gene-phenotype associations by mapping disease genes to disease phenotypes
Measurement: association by data aggregation

Genes (62):
NDUFV2, LAMP2, FRMD7, SLC16A2, NSDHL, AMER1, NDUFAF4, SLC35A2, NDUFA11, EDA, BCOR, PDK3, KDM6A, FOXRED1, MECP2, HDAC8, IKBKG, PORCN, RS1, NDUFS1, PHEX, NDUFA1, NDUFAF1, EFNB1, CASK,
ATRX, CHM, NDUFS4, NDUFAF3, HSD17B10, NDUFS2, GK, ALAS2, FMR1, NDUFB9, NDUFS6, NHS, AMELX, FHL1, SLC9A6, NDUFV1, OFD1, NDUFAF2, RPS6KA3, HDAC6, COX7B, COL4A5, SYN1, PDHA1, HCCS,
SMPX, NDUFAF5, SYP, PLS3, EBP, NDUFB3, WDR45, CDKL5, GJB1, NUBPL, FLNA, NDUFS3
